Organism: Drosophila melanogaster
Source: FlyEnrichr library GO Cellular Component 2018
Set type: genes annotated to a Gene Ontology cellular component

Genes (61):
wls, shrb, Vamp7, Lerp, tkv, HPS4, rush, Membrin, Vps36, N, Nct, Rab39, lt, Psn, serp, Cln3, spdo, Sap-r, pen-2, Rab7, c11, spin, g, dbr, scaf,
yki, ninaE, Rab14, fz2, Vps29, Lrrk, boss, Vta1, LTV1, CG6707, Chmp1, Rab9, CG4080, comm, ema, CG15399, Ocrl, Pi4KIIalpha, Ndfip, aph-1, Vps35, Vps15, Vps24, Vps13, Vps2,
fdl, upd2, ClC-b, CG7523, Vti1a, wg, Vti1b, Trpml, arr, CHMP2B, Snx16

Gene list: late endosome (GO:0005770)
